Organism: Macaca mulatta
Source: Gene Ontology annotations
Aspect: biological process
Evidence codes: IBA biological aspect of ancestor; IEA electronic annotation; ISS sequence or structural similarity

Genes annotated directly (3):
- C2H3orf70 (chromosome 2 C3orf70 homolog): involved in, IBA
- TP53 (tumor protein p53): involved in, IEA; ISS
- BTBD9 (BTB domain containing 9): involved in, IBA

Genes annotated directly: involved in, IEA (4):
NR1D2, GPR176, GPR157, USP2

Further genes annotated to more specific terms (8):
EGR1 MC3R KCND2 BLOC1S6 ID2 CIART HCRTR2 NCOA2

GO term: circadian behavior
The specific behavior of an organism that recurs with a regularity of approximately 24 hours.
Identifier: GO:0048512
Synonyms: circadian rhythm behavior
Parent terms: is a rhythmic behavior; is a circadian rhythm
Child terms with annotated genes: circadian sleep/wake cycle process (1); circadian sleep/wake cycle (2); locomotor rhythm (7)
